Organism: Homo sapiens
Source: Gene Ontology annotations
Aspect: biological process
Evidence codes: IDA direct assay; ISS sequence or structural similarity

Genes annotated directly (2):
- SRGAP2 (SLIT-ROBO Rho GTPase activating protein 2): involved in, ISS
- SRGAP2C (SLIT-ROBO Rho GTPase activating protein 2C): involved in, IDA PMID:22559944

GO term: extension of a leading process involved in cell motility in cerebral cortex radial glia guided migration
The rearrangements of the microtubule cytoskeleton that result in the extension of a leading process, where this process is involved in the movement of cells along radial glial cells.
Identifier: GO:0021816
Parent terms: is a modulation of microtubule cytoskeleton involved in cerebral cortex radial glia guided migration; is a pseudopodium assembly
